decreased circulating ferritin level
Mus musculus, Mouse Genome Informatics, Mammalian Phenotype annotations of single-gene genotypes

reduced concentration in the blood of ferritin, a ubiquitous intracellular protein that stores iron and releases it in a controlled fashion; some ferritin is also found in the blood and is measured in tests for overall iron levels, anemia and chronic diseases

Identifier: MP:0011891
Synonyms: hypoferritinaemia; hypoferritinemia
Parent terms: is a abnormal circulating ferritin level; is a decreased circulating protein level

Genes whose perturbation gives this phenotype (7):
- Cckbr (cholecystokinin B receptor): Cckbr<tm1Tom>/Cckbr<tm1Tom> PMID:18755804
- Kcne2 (potassium voltage-gated channel, Isk-related subfamily, gene 2): Kcne2<tm1a(EUCOMM)Wtsi>/Kcne2<tm1a(EUCOMM)Wtsi> PMID:25127743
- Atp4a (ATPase, H+/K+ exchanging, gastric, alpha polypeptide): Atp4a<tm1.1Ocalv>/Atp4a<tm1.1Ocalv> PMID:27491072
- Dgkz (diacylglycerol kinase zeta): Dgkz<tm1Gak>/Dgkz<tm1Gak> PMID:31801815
- Ccdc198 (coiled-coil domain containing 198): Ccdc198<em1Iad>/Ccdc198<em1Iad> PMID:37248239
- Umod (uromodulin): Umod<Urehd1>/Umod<+> PMID:23748428
- Pcmt1 (protein-L-isoaspartate (D-aspartate) O-methyltransferase 1): Pcmt1<tm1Shs>/Pcmt1<tm1Shs> PMID:9482793
